Relations of Homo sapiens HAL in curated interaction databases, through Pathway Commons

HAL interacts with AGPAT1 (BioGRID) [PMID 33961781]; AHDC1 (BioGRID) [PMID 33961781]; ALDH3A1 (BioGRID) [PMID 33961781]; APTX (BioGRID) [PMID 33961781]; BPHL (BioGRID) [PMID 33961781]; BUB1B (IntAct/BioGRID) [PMID 32707033]; C10orf120 (BioGRID) [PMID 33961781]; C18orf21 (BioGRID) [PMID 33961781]; C1orf35 (BioGRID) [PMID 33961781]; C6orf62 (BioGRID) [PMID 33961781]; CANX (IntAct/BioGRID) [PMID 29568061]; CCDC27 (IntAct/BioGRID) [PMID 28514442, 33961781]; CCR1 (BioGRID) [PMID 33961781]; CD274 (BioGRID) [PMID 32941674]; CDK15 (IntAct/BioGRID) [PMID 28514442, 33961781]; CDKL3 (IntAct/BioGRID) [PMID 32707033]; CFAP298 (IntAct/BioGRID) [PMID 26186194, 28514442, 33961781]; CLK4 (IntAct/BioGRID) [PMID 32707033]; COQ5 (BioGRID) [PMID 33961781]; CUL1 (IntAct/BioGRID) [PMID 28514442, 33961781]; CYLD (BioGRID) [PMID 27591049]; DDX19B (IntAct/BioGRID) [PMID 26186194, 28514442]; DOCK10 (IntAct/BioGRID) [PMID 28514442, 33961781]; DPPA4 (IntAct/BioGRID) [PMID 26186194, 28514442, 33961781]; DTL (BioGRID) [PMID 33961781].
HAL interacts with E2F6 (BioGRID) [PMID 33961781]; EBF2 (BioGRID) [PMID 33961781]; ELK3 (IntAct/BioGRID) [PMID 35140242]; EPHA8 (IntAct/BioGRID) [PMID 35384245]; ETV3 (IntAct/BioGRID) [PMID 35140242]; FANCG (BioGRID) [PMID 33961781]; FCAR (BioGRID) [PMID 26186194]; FCF1 (IntAct/BioGRID) [PMID 28514442, 33961781]; FGFRL1 (BioGRID) [PMID 33961781]; FGL1 (BioGRID) [PMID 33961781]; FTH1 (IntAct/BioGRID) [PMID 28514442, 33961781]; GALNT9 (BioGRID) [PMID 33961781]; GLYR1 (BioGRID) [PMID 26186194]; GMCL1 (IntAct/BioGRID) [PMID 26186194, 28514442, 33961781]; GOT1 (BioGRID) [PMID 33961781]; GPR18 (IntAct/BioGRID) [PMID 26186194, 28514442, 33961781]; GUCY1A1 (BioGRID) [PMID 33961781]; HCN1 (BioGRID) [PMID 33961781]; HES4 (BioGRID) [PMID 33961781]; HEXIM2 (IntAct/BioGRID) [PMID 28514442, 33961781]; HNF1A (BIND) [PMID 14988562]; HNF4A (BIND) [PMID 14988562]; HNRNPA1 (BioGRID) [PMID 25324306]; HSPA8 (BioGRID) [PMID 32687490]; IFNA4 (BioGRID) [PMID 33961781].
HAL interacts with INSRR (IntAct/BioGRID) [PMID 35384245]; ITLN2 (BioGRID) [PMID 33961781]; KATNIP (IntAct) [PMID 26714646]; KCTD16 (IntAct/BioGRID) [PMID 28514442, 33961781]; LATS1 (BioGRID) [PMID 35941108]; LHX2 (IntAct/BioGRID) [PMID 35140242]; LHX3 (IntAct/BioGRID) [PMID 35140242]; LHX4 (IntAct/BioGRID) [PMID 35140242]; LMTK2 (IntAct/BioGRID) [PMID 35384245]; LOXL2 (BioGRID) [PMID 31409639]; LRRK2 (IntAct) [PMID 31046837]; MAP3K6 (IntAct/BioGRID) [PMID 32707033]; MBNL1 (BioGRID) [PMID 33961781]; MCM2 (BioGRID) [PMID 25963833]; MLLT1 (BioGRID) [PMID 33961781]; MOGAT3 (BioGRID) [PMID 33961781]; MYCBPAP (BioGRID) [PMID 33961781]; NDUFS5 (BioGRID) [PMID 33961781]; NRAS (IntAct/BioGRID) [PMID 30194290]; OR13C3 (BioGRID) [PMID 33961781]; OR2A4 (BioGRID) [PMID 33961781]; P2RX6 (BioGRID) [PMID 33961781]; PAX8 (IntAct/BioGRID) [PMID 35140242]; PFDN5 (BioGRID) [PMID 33961781]; PHF11 (BioGRID) [PMID 33961781].
HAL interacts with PI4KA (IntAct/BioGRID) [PMID 28514442]; PI4KAP1 (BioGRID) [PMID 33961781]; PIGT (BioGRID) [PMID 33961781]; PLCZ1 (IntAct/BioGRID) [PMID 26186194, 28514442]; PLEKHA3 (IntAct/BioGRID) [PMID 28514442, 33961781]; POLR2L (BioGRID) [PMID 33961781]; POU5F1 (BioGRID) [PMID 26687479]; PPP2R2B (BioGRID) [PMID 33961781]; PRKAG1 (IntAct/BioGRID) [PMID 32707033]; PRKX (BioGRID) [PMID 33961781]; PRSS16 (BioGRID) [PMID 33961781]; PSMB1 (BioGRID) [PMID 33961781]; RAB11A (IntAct/BioGRID) [PMID 29568061]; RAB9B (IntAct/BioGRID) [PMID 26186194, 28514442, 33961781]; RAF1 (BioGRID) [PMID 36244648]; RNF111 (BioGRID) [PMID 33961781]; RNF115 (BioGRID) [PMID 33961781]; RPS19BP1 (BioGRID) [PMID 33961781]; SARAF (BioGRID) [PMID 33961781]; SCGB1D1 (BioGRID) [PMID 33961781]; SFR1 (BioGRID) [PMID 33961781]; SLC25A6 (BioGRID) [PMID 33961781]; SLC39A11 (IntAct/BioGRID) [PMID 28514442]; SLC39A3 (BioGRID) [PMID 33961781]; SLCO6A1 (IntAct/BioGRID) [PMID 28514442, 33961781].
HAL interacts with SOX2 (BioGRID) [PMID 34732716]; SP7 (IntAct/BioGRID) [PMID 35140242]; SPRR2D (BioGRID) [PMID 33961781]; SSUH2 (BioGRID) [PMID 33961781]; ST6GALNAC6 (BioGRID) [PMID 33961781]; STK11 (BioGRID) [PMID 33961781]; STK4 (IntAct) [PMID 23386615]; STX17 (BioGRID) [PMID 33961781]; TBC1D22B (IntAct/BioGRID) [PMID 28514442, 33961781]; TEFM (BioGRID) [PMID 33961781]; THAP4 (BioGRID) [PMID 33961781]; THRA (IntAct/BioGRID) [PMID 28514442]; TLR7 (BioGRID) [PMID 33961781]; TLX2 (IntAct/BioGRID) [PMID 35140242]; TLX3 (IntAct/BioGRID) [PMID 35140242]; TNFAIP3 (BioGRID) [PMID 33961781]; TNIP1 (BioGRID) [PMID 36898370]; TRIM25 (BioGRID) [PMID 29117863]; TRIP4 (BioGRID) [PMID 33961781]; TRPC4AP (BioGRID) [PMID 37689310]; TSPAN8 (BioGRID) [PMID 33961781]; TXNDC16 (BioGRID) [PMID 33961781]; UBAC2 (IntAct/BioGRID) [PMID 26186194, 28514442]; UBALD2 (BioGRID) [PMID 33961781]; UBE2J2 (BioGRID) [PMID 33961781].
HAL interacts with UBE3A (BioGRID) [PMID 33961781]; UCP2 (BioGRID) [PMID 26186194]; VDAC1 (BioGRID) [PMID 26186194]; VEGFB (IntAct/BioGRID) [PMID 26186194, 28514442, 33961781]; VWA3B (BioGRID) [PMID 33961781]; WNT8B (BioGRID) [PMID 33961781]; ZIC1 (IntAct/BioGRID) [PMID 28514442, 33961781]; ZNF154 (BioGRID) [PMID 33961781]; ZRSR2 (IntAct/BioGRID) [PMID 26186194, 28514442, 33961781]; ZSCAN12 (IntAct/BioGRID) [PMID 28514442, 33961781]; ZSCAN20 (IntAct/BioGRID) [PMID 26186194, 28514442].